Organism: Homo sapiens
Source: DisGeNET, all sources
Class: Cell or Molecular Dysfunction

Score 0.1 to 0.3 (21):
A2M, APOE, APP, GRN, HFE, MAPT, MPO, NOS3, NPC1, PLAU, PRNP, PSEN1, PSEN2, SORL1, PLA2G6, ITM2B, ABCA7, TOMM40, NPC2, TREM2, VPS13C

Disease: Neurofibrillary degeneration (morphologic abnormality)
UMLS: C0085400
